Organism: Mus musculus
Source: Mouse Genome Informatics, Mammalian Phenotype annotations of single-gene genotypes

Genes whose perturbation gives this phenotype (2):
- Twsg1 (twisted gastrulation BMP signaling modulator 1): Twsg1<tm1.1Mboc>/Twsg1<tm1.1Mboc> PMID:15013800
- Zic2 (zinc finger protein of the cerebellum 2): Zic2<iso>/Zic2<iso> PMID:29992973

Phenotype: alobar holoprosencephaly
the most severe forme of holoprosencaphaly with complete failure of the brain to separate into two hemispheres
Identifier: MP:0014277
Synonyms: alobar HPE
Parent terms: is a holoprosencephaly
